Organism: Pseudomonas putida KT2440
Source: iModulonDB, dataset precise321
Method: independent component analysis of an RNA expression compendium
Expression variance explained: 0.40%

Member genes:
- hpd (PP_3433): 4-hydroxyphenylpyruvate dioxygenase [Energy production and conversion]
- PP_3434: conserved protein of unknown function
- hmgC (PP_4619): Maleylacetoacetate isomerase [Carbohydrate transport and metabolism]
- hmgA (PP_4621): Homogentisate 1,2-dioxygenase [Secondary metabolites biosynthesis, transport, and catabolism]

iModulon: HmgR iModulon
Regulator: HmgR
Function: Tyrosine metabolism
Category: Amino acid
Overlap with the known regulon: precision 50%, recall 50%
